Cell type: M1 macrophage, Artery
Species: Mus musculus
Database: CellMarker 2.0
Cell Ontology: CL:0000863
Papers: White matter injury and microglia/macrophage polarization are strongly linked with age-related long-term deficits in neurological function after stroke. Experimental neurology 2015 (PMID 25836044) | Apoptosis inhibitor of macrophage depletion decreased M1 macrophage accumulation and the incidence of cardiac rupture after myocardial infarction in mice. PloS one 2017 (PMID 29121663)
Tissue: Artery
Condition: normal

Marker genes (4):
- Fcgr2b (Fc receptor, IgG, low affinity IIb): reported as CD32; experiment (PMID 25836044)
- Fcgr3 (Fc receptor, IgG, low affinity III): reported as CD16; experiment (PMID 25836044)
- Il6 (interleukin 6): experiment (PMID 29121663)
- Nos2 (nitric oxide synthase 2, inducible): reported as iNOS; experiment (PMID 29121663)
